# maintenance of protein location in cell cortex of cell tip

Organism: Candida dubliniensis CD36
Source: Gene Ontology annotations
Aspect: biological process
Evidence codes: IEA electronic annotation

A process in which a protein or protein complex is maintained in a specific location in the cell cortex of a cell tip, and is prevented from moving elsewhere. The cell cortex of a cell tip is the region directly beneath the plasma membrane at either end of the longest axis of a cylindrical or elongated cell.

Genes annotated directly (2):
- ACF2 (Acf2p): acts upstream of or within, IEA
- CBK1 (serine/threonine protein kinase): acts upstream of or within, IEA

Identifier: GO:0097248
Parent terms: is a maintenance of protein location in cell cortex
